Compound: PD050041
Species: Homo sapiens
Database: Probes & Drugs

Targets (9):
- ALDH1A1 (aldehyde dehydrogenase 1 family member A1): biochemical pActivity 4.6
- FBXO3 (F-box protein 3): biochemical pActivity 4.95
- FFP: biochemical pActivity 4.95
- HPGD (15-hydroxyprostaglandin dehydrogenase): biochemical pActivity 5.25
- KDM4E (lysine demethylase 4E): biochemical pActivity 4.4
- MAPT (microtubule associated protein tau): biochemical pActivity 4.7
- PKM (pyruvate kinase M1/2): biochemical pActivity 5.1
- RGS4 (regulator of G protein signaling 4): inhibitor; biochemical pActivity 5.09
- TGR: biochemical pActivity 4.65
